# lethal

Organism: Homo sapiens
Source: Harmonizome dataset GeneRIF Biological Term Annotations
Set type: biological term
Association: gene-biological term associations from literature-supported statements describing functions of genes
Measurement: association by literature curation

Genes (179):
AARS2, ACE2, ALK, ALPL, ANTXR1, ANTXR2, ANXA2, APEX1, APOL1, AR, ATM, ATR, BAX, BCL2L1, BCS1L, BRCA1, BRCA2, C5AR1, CASP3, CASP6, CASP7, CASP8, CAV3, CCNT1, CD209,
CDK9, CDT1, CENPA, CHRNA1, CHRNB1, CHRND, CHRNG, CHUK, CLP1, CNTN1, COL2A1, CPT2, CRP, CRTAP, CRYAB, CSNK1E, CTNNB1, CTSD, CXCL10, CXCL8, CYCS, DARS2, DGKA, DICER1, DMD,
DNM1L, DNM2, DOK7, DPYD, DRD2, DSP, EFEMP2, EIF2AK2, ELAVL1, ENO1, ENO2, ERBB3, ERCC1, ERG, EZH2, F7, FADD, FAM20C, FASLG, FASN, FEN1, FGF13, FGFR2, FGFR3, FKBP10,
FLNA, FLVCR2, FOLH1, FOXF1, FOXO1, FXN, G6PD, GBE1, GJB2, GJB3, GLE1, GZMB, H2AX, HLA-A, HMGA2, HNF4A, HSP90AB1, HSPA1A, HSPB8, HTN3, IFT80, IGF1, IGF1R, IKBKB, IKBKG,
IL6ST, ITGA6, KCNQ1, KLRK1, KRAS, LBR, LCK, LIN28B, LTA, MAP2K1, MAP2K2, MAPK14, MED15, MET, MITF, MPV17, MRRF, MSL3, MTOR, MYBPC1, MYC, MYD88, MYL2, NAA10, NEIL1,
NKX2-1, NPTX2, NTHL1, OFD1, ORC1, P3H1, PAM16, PARP1, PIK3CA, PINK1, PIP5K1C, PLN, PODXL, POLQ, PON1, PPIA, PRF1, PTEN, PTPN11, RAD54B, RAPSN, RNASE1, RPS6KB1, RYR2, SCHLAP1,
SCN4A, SLC19A3, SLC25A19, SLC6A3, SMAD4, SMARCA4, SORBS2, SPINK5, STIM1, STK11, SUCLG1, SUMF1, TAF1, TAPT1, TGM2, TH, THRA, TLR4, TMEM109, TMPRSS2, TNF, TP53, TRIP11, TRPV4, USP22,
VCAM1, WNT5A, YARS2, ZFP36
